# Leydig cell differentiation

Organism: Homo sapiens
Source: Gene Ontology annotations
Aspect: biological process
Evidence codes: IEA electronic annotation; ISS sequence or structural similarity

The process in which a relatively unspecialized cell acquires specialized structural and/or functional features of a Leydig cell. A Leydig cell is a testosterone-secreting cell in the interstitial area, between the seminiferous tubules, in the testis.

Genes annotated directly (2):
- AMH (anti-Mullerian hormone): involved in, ISS
- CCND1 (cyclin D1): involved in, IEA

Identifier: GO:0033327
Parent terms: is a developmental process involved in reproduction; is a cell differentiation; part of male gonad development
